microRNA set: mir-205
Species: Gallus gallus
Database: miEAA, miRBase Family precursor

microRNAs (2):
- gga-mir-205a
- gga-mir-205b
